intellectual developmental disorder, autosomal recessive 74
Homo sapiens, GenCC gene-disease validity submissions

Identifier: MONDO:0014951

Genes (1):
- APC2 (APC regulator of Wnt signaling pathway 2): limited (unknown, Labcorp Genetics (formerly Invitae)) PMID:25753423
